Organism: Homo sapiens
Source: Harmonizome dataset HMDB Metabolites of Enzymes
Set type: metabolite
Association: protein-metabolite associations by manual literature curation
Measurement: association by literature curation

Genes (34):
MGLL, APOA1, LPL, MOGAT3, APOA4, LIPA, PNLIP, CPT1A, MTTP, PNLIPRP2, PNLIPRP1, SLC27A1, DGAT2, APOE, APOA5, LIPG, DGAT1, CD36, APOB, CEL, PNPLA4, LIPE, LIPC, P4HB, MOGAT1,
CPT2, CPT1B, CETP, CES1, LIPF, PLB1, MOGAT2, PNPLA3, APOC3

Set: TG(18:2(9Z,12Z)/22:2(13Z,16Z)/20:2n6)
Link: http://www.hmdb.ca/metabolites/HMDB52698
